Organism: Mus musculus
Source: miEAA, miRPathDB GO Biological process mature

microRNAs (6):
mmu-miR-378a-3p mmu-miR-509-5p mmu-miR-148b-3p mmu-miR-152-3p mmu-miR-148a-3p mmu-miR-1960

microRNA set: positive regulation of protein secretion
